Disease: mitochondrial complex IV deficiency nuclear type 22
Species: Rattus norvegicus
Database: Alliance of Genome Resources disease annotations
Description: A COX deficiency, benign infantile mitochondrial myopathy that has material basis in homozygous mutation in the COX16 gene on chromosome 14q24.2.
Identifier: DOID:0070507
Synonyms: MC4DN22
Parent terms: is a autosomal recessive disease; is a COX deficiency, benign infantile mitochondrial myopathy
Evidence codes: IEA electronic annotation

Associated genes (1):
- Cox16 (cytochrome c oxidase assembly factor COX16): implicated via orthology, IEA based on COX16 (Hsa)
